Structure: adult brain (part 1 of 2)
Species: Drosophila melanogaster
Database: Alliance of Genome Resources curated wild-type expression
Description: Portion of the adult central nervous system found in the head, consisting of the cerebral and gnathal ganglia (Ito et al., 2014).
Identifier: FBbt:00003624
Parent terms: is a brain; part of adult head; part of adult central nervous system
Child terms with annotated genes: adult brain cell body rind (434); adult DN period neuron (32); adult median bundle (13); Pdf neuron close to calyx (1); Pdf neuron close to tritocerebrum (1); lobula plate tangential neuron (4); LN period neuron (53); dorso-lateral dopaminergic neuron (1); mushroom body dorsal paired medial cell (6); AC thermosensory neuron (3); adult antennal lobe local neuron (18); adult CSD interneuron (2); posterior optic commissure (6); dorsal fusion commissure (2); small field neuron of the central complex (7); large field neuron of the central complex (28); TH negative neuron associated with PAM cluster (1); adult brain neuropil glial cell (34); adult central brain (533); adult dopaminergic neuron of gnathal ganglion (2); adult visual projection neuron (46); adult Kenyon cell (32); adult SMPad1 (female) lineage clone (1); adult CREa1 (female) lineage clone (1); adult SMPad1 (male) lineage clone (2); adult CREa1 (male) lineage clone (1); adult primary visual center (436); adult antennal lobe projection neuron (26); adult antennal lobe tract (7); adult dopaminergic PAM neuron (9); dopaminergic PAL neuron (6); dopaminergic PPM1 neuron (5); dopaminergic PPM2 neuron (5); dopaminergic PPM3 neuron (4); dopaminergic PPL1 neuron (8); dopaminergic PPL2ab neuron (5); dopaminergic PPL2c neuron (3); adult mushroom body anterior paired lateral cell (1); mushroom body calyx arborizing neuron 2 (1); mushroom body medial lobe arborizing neuron 5 (1); superior ellipsoid commissure (1); adult brain surface glial cell (28); neuron of the dorsal anterior lateral group of the protocerebrum (11); adult protocerebral LPP1 Tachykinin neuron (1); adult lateral horn Leucokinin neuron (1); adult fruitless aDT-h neuron (2); adult cerebral ganglion (765); adult serotonergic IP neuron (2); adult serotonergic PLP neuron (4); adult serotonergic SE1 neuron (2); adult serotonergic SE2 neuron (2); adult serotonergic SEM neuron (2); adult serotonergic PMPD neuron (3); adult serotonergic PMPM neuron (3); adult odd neuron of the central brain (1); adult odd neuron of the lobula plate (1); adult antennal mechanosensory and motor center projection neuron (7)
Further genes annotated only to more specific terms: 636

Genes expressed here (541):
- 14-3-3epsilon: (adult stage, in situ reporter)
- 14-3-3zeta: (adult stage, RNA in situ) PMID:8938125; (adult stage, in situ reporter)
- 5-HT1A (5-hydroxytryptamine (serotonin) receptor 1A): (adult stage, immunohistochemistry) PMID:21808003
- 5-HT1B: (adult stage, in situ reporter) PMID:28504254
- 5-HT7: (adult stage, in situ reporter) PMID:21674056
- Abl: (adult stage, in situ reporter); (adult stage, in situ reporter) PMID:29473541
- Ac3: (adult stage, western) PMID:10656970
- Adar: (adult stage, protein expression) PMID:22531175
- Adf1 (Adh transcription factor 1): (adult stage, western) PMID:23864680
- Adh: (adult stage, RNA in situ) PMID:1756967
- Adk2: (adult stage, in situ reporter)
- Ae2: (adult stage, in situ reporter) PMID:24991960
- Aldh-III: (adult stage, in situ reporter) PMID:29565247
- Alh: (adult stage, in situ reporter)
- Alk: (adult stage, immunohistochemistry) PMID:21949657; (adult stage, in situ reporter) PMID:21949657
- Alp4: (adult stage, in situ reporter) PMID:8953046
- alphaSnap: (third instar larval stage, immunohistochemistry) PMID:29138279; (second instar larval stage, immunohistochemistry) PMID:29138279
- amn: (adult stage, in situ reporter) PMID:22323813; (adult stage, in situ reporter) PMID:26627257; 2 more
- Appl: (adult stage, in situ reporter) PMID:18809674; (adult stage, immunohistochemistry) PMID:23152602; 1 more
- Arc1: (adult stage, immunohistochemistry) PMID:17707655
- Argk1: (adult stage, in situ reporter)
- arm: (adult stage, immunohistochemistry) PMID:24035392; (adult stage, in situ reporter) PMID:18809674; 1 more
- aru: (adult stage, RNA in situ) PMID:21658589
- Ask1: (adult stage, in situ reporter) PMID:29473541
- AstA: (adult stage, immunohistochemistry) PMID:20575072; (adult stage, immunohistochemistry) PMID:21165976; 1 more
- AstA-R1: (adult stage, in situ reporter) PMID:24559676; (adult stage, in situ reporter) PMID:35105888
- AstA-R2: (adult stage, in situ reporter) PMID:29565247
- AstC-R2 (Allatostatin C receptor 2): (adult stage, in situ reporter) PMID:35176227
- Atg16: (adult stage, in situ reporter) PMID:29565247
- atl: (adult stage, immunohistochemistry) PMID:17030474
- ato: (adult stage, in situ reporter) PMID:10774724; (adult stage, immunohistochemistry) PMID:10774724
- Atpalpha: (adult stage, immunohistochemistry) PMID:20336468; (adult stage, immunohistochemistry) PMID:2540956
- Atx2: (adult stage, immunohistochemistry) PMID:23687048
- aus: (adult stage, in situ reporter) PMID:34085929
- axed: (adult stage, in situ reporter) PMID:28683272
- B4 (B4): (adult stage, in situ reporter)
- Bace: (adult stage, immunohistochemistry) PMID:23152602
- bai: (adult stage, immunohistochemistry) PMID:22554671
- be: (adult stage, in situ reporter) PMID:19144841
- bero: (adult stage, in situ reporter)
- betaTub60D: (pharate adult stage P8, RNA in situ) PMID:2492243
- BicD: (adult stage, in situ reporter)
- blot: (adult stage, in situ reporter)
- bol: (adult stage, immunohistochemistry) PMID:15370196
- br: (day 2 of adulthood, RNA in situ) PMID:9647692; (day 1 of adulthood, RNA in situ) PMID:9647692
- brp (bruchpilot): (adult stage, immunohistochemistry) PMID:20176924
- Bsg: (adult stage, in situ reporter)
- btd (buttonhead): (adult stage, in situ reporter) PMID:30653496
- btl: (adult stage, in situ reporter) PMID:29473541
- Burs: (adult stage, RT-PCR) PMID:24814146; (pharate adult stage P15, RT-PCR) PMID:24814146; 1 more
- Bx: (adult stage, in situ reporter) PMID:29565247
- Ca-alpha1T: (adult stage, in situ reporter) PMID:26647714
- Calr: (pharate adult stage P8, RNA in situ) PMID:14508319
- Calx: (adult stage, northern) PMID:9294196; (adult stage, RNA in situ) PMID:10545508
- Cam: (adult stage, in situ reporter)
- CaMKII: (adult stage, immunohistochemistry) PMID:22323813; (adult stage, in situ reporter) PMID:22323813
- CanA-14F (Calcineurin A at 14F): (adult stage, RNA in situ) PMID:21917797
- CanB (Calcineurin B): (adult stage, RNA in situ) PMID:21917797; (adult stage, immunohistochemistry) PMID:21917797
- CanB2: (adult stage, RNA in situ) PMID:21917797; (adult stage, immunohistochemistry) PMID:21917797
- CASK (CASK): (adult stage, immunohistochemistry) PMID:8617233
- Catsup: (adult stage, immunohistochemistry) PMID:21985068
- caz: (adult stage, in situ reporter) PMID:21881207
- Cbp53E: (adult stage, RNA in situ) PMID:8478695; (adult stage, immunohistochemistry) PMID:26167908; 1 more
- CCAP: (adult stage, in situ reporter) PMID:22234859
- CCHa1-R (CCHamide-1 receptor): (adult stage, in situ reporter) PMID:30246807
- CCT7: (adult stage, in situ reporter)
- cer: (adult stage, in situ reporter) PMID:22323813
- CG10413: (adult stage, RT-PCR) PMID:12864912
- CG10512: (adult stage, in situ reporter)
- CG10602: (adult stage, in situ reporter)
- CG10702: (adult stage, in situ reporter) PMID:29473541
- CG11920: (adult stage, in situ reporter)
- CG13248: (adult stage, immunohistochemistry) PMID:21885285
- CG1440: (adult stage, in situ reporter)
- CG1544: (adult stage, in situ reporter) PMID:29565247
- CG15923: (adult stage, in situ reporter) PMID:29565247
- CG1640 (uncharacterized protein): (adult stage, in situ reporter)
- CG17646 (uncharacterized protein): (adult stage, in situ reporter) PMID:26627257
- CG17931: (adult stage, in situ reporter)
- CG2656: (adult stage, in situ reporter) PMID:29565247
- CG31075: (adult stage, in situ reporter) PMID:29565247
- CG31145: (adult stage, in situ reporter) PMID:29473541
- CG32264: (adult stage, in situ reporter) PMID:22174086
- CG3777: (adult stage, in situ reporter)
- CG3902 (uncharacterized protein): (adult stage, in situ reporter)
- CG42258: (adult stage, in situ reporter)
- CG43333: (adult stage, in situ reporter)
- CG4839: (adult stage, in situ reporter) PMID:29473541
- CG4887 (uncharacterized protein): (adult stage, in situ reporter) PMID:29565247
- CG6983: (adult stage, in situ reporter)
- CG7744 (uncharacterized protein): (adult stage, in situ reporter) PMID:29565247
- CG8036: (adult stage, in situ reporter)
- CG9265: (adult stage, in situ reporter)
- CG9308: (adult stage, immunohistochemistry) PMID:22554671
- CG9377: (adult stage, RNA in situ) PMID:20980240
- ChAT: (adult stage, in situ reporter) PMID:22323813
- Chchd2: (adult stage, in situ reporter)
- chico: (adult stage, RNA in situ) PMID:22342328; (adult stage, immunohistochemistry) PMID:22342328
- chn: (adult stage, immunohistochemistry) PMID:21762412
- chrb: (adult stage, in situ reporter)
- Cip4: (adult stage, in situ reporter)
- Clic: (adult stage, in situ reporter)
- Clk: (adult stage, microarray) PMID:16938865; (adult stage, in situ reporter) PMID:19755581
- cnc: (adult stage, in situ reporter) PMID:29565247
- CNMa: (adult stage, immunohistochemistry) PMID:24796791; (adult stage, in situ reporter) PMID:30799021
- CNMaR: (adult stage, in situ reporter) PMID:30799021
- corto: (adult stage, in situ reporter)
- CrebA: (adult stage, RNA in situ) PMID:1508208
- cry: (adult stage, in situ reporter) PMID:22323813; (adult stage, northern) PMID:10233998; 1 more
- Crz: (adult stage, in situ reporter) PMID:23197833
- Csas: (adult stage, RNA in situ) PMID:23884937
- Csp: (adult stage, RNA in situ) PMID:2129171
- Ctps: (adult stage, in situ reporter)
- CtsF: (adult stage, in situ reporter)
- cu: (adult stage, RT-PCR) PMID:19966839; (adult stage, western) PMID:19966839
- cup: (adult stage, in situ reporter)
- cv-c: (adult stage, in situ reporter) PMID:24559676
- cwo: (adult stage, RNA in situ) PMID:20980240
- CycA: (adult stage, in situ reporter) PMID:26096977
- da: (adult stage, in situ reporter) PMID:18809674
- DAAM: (adult stage, immunohistochemistry) PMID:26180192; (adult stage, western) PMID:26180192
- dally: (adult stage, in situ reporter)
- DAT: (adult stage, in situ reporter) PMID:25548178; (adult stage, in situ reporter) PMID:26627257; 1 more
- dati: (adult stage, immunohistochemistry) PMID:25291190
- daw: (adult stage, RT-PCR) PMID:24244197
- dbr: (adult stage, in situ reporter) PMID:21991383
- dco: (adult stage, RNA in situ) PMID:9674431
- DCP2: (adult stage, in situ reporter) PMID:23300696
- Ddc: (adult stage, in situ reporter) PMID:22902500; (adult stage, immunohistochemistry) PMID:3297852; 3 more
- Ddx56: (mature adult stage, RT-PCR) PMID:9520435; (adult stage, northern) PMID:9520435
- Delta: (adult stage, in situ reporter)
- Desat1: (adult stage, RT-PCR) PMID:19829381
- Dh44 (Diuretic hormone 44): (adult stage, RNA in situ) PMID:25702579; (adult stage, in situ reporter) PMID:26896569; 4 more
- Dh44-R1: (adult stage, RNA in situ) PMID:25702579; (adult stage, in situ reporter) PMID:28669757; 2 more
- Dh44-R2 (Diuretic hormone 44 receptor 2): (adult stage, in situ reporter) PMID:29565247
- dimm: (adult stage, in situ reporter) PMID:16870731; (adult stage, immunohistochemistry) PMID:16870731; 3 more
- dlg1: (adult stage, immunohistochemistry) PMID:18501681; (adult stage, immunohistochemistry) PMID:18171947; 1 more
- Dll: (adult stage, in situ reporter)
- dmGlut: (adult stage, in situ reporter)
- dnc: (adult stage, in situ reporter) PMID:28504254
- Dnz1: (adult stage, RT-PCR) PMID:18719403
- dome: (adult stage, immunohistochemistry) PMID:21518857; (adult stage, in situ reporter) PMID:23021220; 1 more
- DopEcR: (adult stage, in situ reporter) PMID:24130506; (adult stage, in situ reporter) PMID:27098705
- dpr15: (adult stage, in situ reporter) PMID:29565247
- Dpy-30L1: (adult stage, in situ reporter) PMID:18588663
- Drep2: (adult stage, immunohistochemistry) PMID:25392983
- drl: (adult stage, in situ reporter) PMID:9858681
- Drl-2: (adult stage, in situ reporter) PMID:29473541
- drpr (draper): (adult stage, western) PMID:25369313; (adult stage, immunohistochemistry) PMID:16772169
- dsf: (pharate adult stage, northern) PMID:9883729
- Dsor1: (adult stage, in situ reporter) PMID:29565247
- dsx: (adult stage, immunohistochemistry) PMID:18786359; (adult stage, in situ reporter) PMID:22645338; 6 more
- Dyrk2: (adult stage, in situ reporter) PMID:29473541
- Dys (Dystrophin): (adult stage, in situ reporter)
- dysc: (adult stage, immunohistochemistry) PMID:22532808; (adult stage, in situ reporter) PMID:22532808
- e (ebony): (adult stage, northern) PMID:9852943; (adult stage, in situ reporter) PMID:9852943; 2 more
- Eaat1: (adult stage, in situ reporter) PMID:25319684; (adult stage, in situ reporter) PMID:15677486
- Eaat2: (adult stage, in situ reporter) PMID:21484805
- eca: (adult stage, immunohistochemistry) PMID:22554671
- EcR: (adult stage, immunohistochemistry) PMID:19342482; (adult stage, immunohistochemistry) PMID:21507325
- eEF1alpha1: (adult stage, in situ reporter)
- egh: (adult stage, in situ reporter) PMID:16979554; (adult stage, RNA in situ) PMID:20980240
- eIF1A: (adult stage, in situ reporter)
- Eip63E: (adult stage, in situ reporter)
- elav: (pharate adult stage P11, immunohistochemistry) PMID:1716300; (pharate adult stage P12, immunohistochemistry) PMID:1716300; 16 more
- eve: (adult stage, in situ reporter) PMID:27936023
- ey: (adult stage, in situ reporter) PMID:24766812; (adult stage, in situ reporter) PMID:22323813
- fabp: (adult stage, in situ reporter)
- fax: (adult stage, in situ reporter)
- FER: (adult stage, in situ reporter) PMID:29473541
- Fer1HCH: (adult stage, in situ reporter)
- Fib: (adult stage, immunohistochemistry) PMID:22531175
- Fim: (adult stage, in situ reporter)
- flw: (adult stage, in situ reporter)
- Fmr1: (adult stage, immunohistochemistry) PMID:20442204; (adult stage, protein expression) PMID:12086643
- FMRFa: (adult stage, in situ reporter) PMID:8439413; (adult stage, immunohistochemistry) PMID:21165976
- for: (adult stage, immunohistochemistry) PMID:17701979
- Frq1: (adult stage, immunohistochemistry) PMID:8101711
- fru: (adult stage, immunohistochemistry) PMID:19679073; (adult stage, immunohistochemistry) PMID:20305646; 6 more
- Fs: (adult stage, in situ reporter) PMID:29565247
- Fuca: (adult stage, RT-PCR) PMID:18556148
- fuss: (adult stage, immunohistochemistry) PMID:30730884
- fwe: (adult stage, in situ reporter)
- G9a: (adult stage, immunohistochemistry) PMID:21245904
- GABA-B-R1: (adult stage, in situ reporter) PMID:30799021
- GABA-B-R2: (adult stage, immunohistochemistry) PMID:21209905; (adult stage, in situ reporter) PMID:21209905
- GABPI: (adult stage, RT-PCR) PMID:18719403
- Gad1: (adult stage, in situ reporter) PMID:22323813; (adult stage, in situ reporter) PMID:21145008; 1 more
- Galphaq: (adult stage, RT-PCR) PMID:8901571
- gammaCOP: (adult stage, in situ reporter)
- Gart: (adult stage, in situ reporter)
- Gat: (pharate adult stage P12(i), western) PMID:25151265; (adult stage, western) PMID:25151265; 11 more
- gb: (adult stage, immunohistochemistry) PMID:18066061
- gce (germ cell-expressed bHLH-PAS): (adult stage, in situ reporter) PMID:28522854
- Gdh: (adult stage, in situ reporter)
- Gdi: (adult stage, in situ reporter)
- gem: (adult stage, in situ reporter) PMID:29565247
- Ggamma1: (adult stage, northern) PMID:1372898
- gish: (adult stage, in situ reporter)
- GluRIB: (adult stage, immunohistochemistry) PMID:11032867
- Gp150: (adult stage, in situ reporter) PMID:12324943
- Gprk2: (adult stage, in situ reporter) PMID:29473541; (adult stage, in situ reporter) PMID:29565247
- Gr43a: (adult stage, in situ reporter) PMID:25702577
- Gr64a: (adult stage, in situ reporter) PMID:25702577
- Grik (grik): (adult stage, in situ reporter) PMID:28564598
- grn: (adult stage, in situ reporter) PMID:32238425
- grp: (adult stage, in situ reporter) PMID:29473541
- grsm: (adult stage, in situ reporter) PMID:29565247
- Gs2: (adult stage, western) PMID:20370889
- Gsc: (adult stage, in situ reporter)
- Gyc76C: (adult stage, northern) PMID:7759483
- Gycalpha99B: (adult stage, western) PMID:7759483; (adult stage, northern) PMID:7759483
- hang: (adult stage, immunohistochemistry) PMID:28076795
- Hasp: (adult stage, immunohistochemistry) PMID:26758847
- hec: (adult stage, in situ reporter) PMID:22140564
- hep: (adult stage, immunohistochemistry) PMID:20035736
- hig: (adult stage, immunohistochemistry) PMID:25319684; (adult stage, immunohistochemistry) PMID:26758847
- Hip14: (adult stage, RNA in situ) PMID:18719403
- HisCl1: (adult stage, RT-PCR) PMID:18632929
- HisT: (adult stage, in situ reporter) PMID:29565247
- Hn: (adult stage, in situ reporter) PMID:22323813
- homer: (adult stage, immunohistochemistry) PMID:17460067
- Hrb27C: (adult stage, in situ reporter)
- Hrb98DE: (adult stage, in situ reporter)
- Hsc70-4: (adult stage, in situ reporter)
- hth: (adult stage, in situ reporter)
- hts: (adult stage, in situ reporter); (adult stage, in situ reporter) PMID:19249272
- IA-2: (adult stage, RNA in situ) PMID:18634898
- iav: (adult stage, in situ reporter) PMID:19666538
- ich: (adult stage, in situ reporter)
- Ide: (adult stage, in situ reporter) PMID:30652125
- if: (adult stage, in situ reporter) PMID:29565247
- Ilp2: (adult stage, in situ reporter) PMID:21195352; (adult stage, RT-PCR) PMID:21572965
- Ilp5: (adult stage, RT-PCR) PMID:21572965
- inc: (adult stage, RNA in situ) PMID:22196332; (adult stage, in situ reporter) PMID:22196332
- Indy (I'm not dead yet): (adult stage, in situ reporter)
- Inx6: (adult stage, immunohistochemistry) PMID:21530256
- Inx7: (adult stage, immunohistochemistry) PMID:21530256
- IP3K2: (adult stage, in situ reporter) PMID:26627257
- ITP: (adult stage, in situ reporter) PMID:30799021
- Itpr: (adult stage, protein expression) PMID:1338312; (adult stage, transcript expression) PMID:1338312
- jar: (adult stage, protein expression) PMID:1429838
- Jupiter: (adult stage, in situ reporter)
- kcc (kazachoc): (adult stage, immunohistochemistry) PMID:16943550
- Kdm5 (Lysine demethylase 5): (adult stage, in situ reporter) PMID:29490272
- kis: (adult stage, in situ reporter)
- klg: (adult stage, immunohistochemistry) PMID:25855172
- klu: (adult stage, in situ reporter)
- ktub (king tubby): (adult stage, in situ reporter) PMID:29565247
- L: (adult stage, in situ reporter)
- l(2)00297: (adult stage, in situ reporter)
- l(2)00629: (adult stage, in situ reporter)
- l(2)02321: (adult stage, in situ reporter)
- l(2)03105: (adult stage, in situ reporter)
- l(2)08492: (adult stage, in situ reporter)
- l(2)10481: (adult stage, in situ reporter)
- l(3)03076: (adult stage, in situ reporter)
- l(3)06240: (adult stage, in situ reporter)
- l(3)07615: (adult stage, in situ reporter)
- l(3)08126: (adult stage, in situ reporter)
- l(3)09070: (adult stage, in situ reporter)
- Lamp1: (adult stage, in situ reporter)
- larp: (adult stage, in situ reporter)
- Lasp (lasp): (adult stage, in situ reporter)
- Lerp (lysosomal enzyme receptor protein): (adult stage, in situ reporter) PMID:29565247
- Lgr3: (adult stage, in situ reporter) PMID:29565247; (adult stage, in situ reporter) PMID:26884206; 1 more
- Lgr4: (adult stage, RT-PCR) PMID:25064813; (adult stage, in situ reporter) PMID:29565247
- lilli (lilliputian): (adult stage, in situ reporter)
- List: (adult stage, in situ reporter) PMID:19619614
- Lk: (adult stage, in situ reporter) PMID:30457986
- Lkr: (adult stage, in situ reporter) PMID:26928065; (adult stage, in situ reporter) PMID:30457986; 1 more
- lncRNA:CR46040: (adult stage, RT-PCR) PMID:36930573
- lncRNA:CRG: (adult stage, RNA in situ) PMID:23074190
- lncRNA:roX1: (adult stage, RNA in situ) PMID:9038336; (adult stage, RNA in situ) PMID:9038337
